microRNA set: RP11-616M22.2
Species: Homo sapiens
Database: miEAA, NPInter mature

microRNAs (1):
hsa-miR-106a-3p
